Relations of Homo sapiens PNLDC1 in curated interaction databases, through Pathway Commons

PNLDC1 interacts with ALG9 (IntAct/BioGRID) [PMID 28514442, 33961781]; AMIGO1 (IntAct/BioGRID) [PMID 28514442]; C1QL1 (IntAct/BioGRID) [PMID 28514442, 33961781]; C3orf52 (BioGRID) [PMID 33961781]; CSGALNACT2 (IntAct/BioGRID) [PMID 28514442, 33961781]; DIPK1A (IntAct/BioGRID) [PMID 28514442, 33961781]; DPY19L4 (IntAct/BioGRID) [PMID 28514442, 33961781]; GALNT12 (IntAct/BioGRID) [PMID 28514442]; GLB1L2 (IntAct/BioGRID) [PMID 28514442, 33961781]; LMF2 (IntAct/BioGRID) [PMID 28514442, 33961781]; SIDT2 (IntAct/BioGRID) [PMID 28514442]; TMX1 (BioGRID) [PMID 33961781]; TP53 (BioGRID) [PMID 32807901]; TRPM7 (IntAct/BioGRID) [PMID 28514442, 33961781]; TSPAN10 (IntAct/BioGRID) [PMID 28514442].